Organism: Candida parapsilosis CDC317
Source: Gene Ontology annotations
Aspect: biological process
Evidence codes: IEA electronic annotation

Genes annotated directly: acts upstream of or within, IEA (6):
CPAR2_800580, RFA1, DDC1, RAD51, TBF1, SMT3

Further genes annotated to more specific terms (1):
TEN1

GO term: telomere maintenance
Any process that contributes to the maintenance of proper telomeric length and structure by affecting and monitoring the activity of telomeric proteins, the length of telomeric DNA and the replication and repair of the DNA. These processes includes those that shorten, lengthen, replicate and repair the telomeric DNA sequences.
Identifier: GO:0000723
Parent terms: is a DNA metabolic process; is a telomere organization
Child terms with annotated genes: telomere capping (1)
